Organism: Candida albicans SC5314
Source: Gene Ontology annotations
Aspect: biological process
Evidence codes: IBA biological aspect of ancestor

Genes annotated directly (1):
- CAALFM_CR04610CA (uncharacterized protein): involved in, IBA

Further genes annotated to more specific terms (2):
AVT4 CAALFM_C303690WA

GO term: amino acid transmembrane export from vacuole
The directed movement of amino acids out of the vacuole, across the vacuolar membrane.
Identifier: GO:0032974
Synonyms: amino acid efflux from vacuole; vacuolar amino acid export
Parent terms: is a amino acid transmembrane transport; is a vacuolar transmembrane transport
Child terms with annotated genes: basic amino acid transmembrane export from vacuole (1); L-lysine transmembrane export from vacuole (1); L-histidine transmembrane export from vacuole (1); L-arginine transmembrane export from vacuole (1)
